# jugular vein stenosis

Organism: Mus musculus
Source: Mouse Genome Informatics, Mammalian Phenotype annotations of single-gene genotypes

abnormal narrowing or constriction of any of the veins that bring deoxygenated blood from the head back to the heart via the superior vena cava

Genes whose perturbation gives this phenotype (3):
- Slc25a20 (solute carrier family 25 (mitochondrial carnitine/acylcarnitine translocase), member 20): Slc25a20<tm1a(EUCOMM)Wtsi>/Slc25a20<tm1a(EUCOMM)Wtsi>
- Cmip (c-Maf inducing protein): Cmip<tm1a(EUCOMM)Wtsi>/Cmip<tm1a(EUCOMM)Wtsi>
- Pth1r (parathyroid hormone 1 receptor): Pth1r<tm1a(EUCOMM)Hmgu>/Pth1r<tm1a(EUCOMM)Hmgu>

Identifier: MP:0013963
Synonyms: jugular vein narrowing
Parent terms: is a abnormal jugular vein morphology; is a vein stenosis
